Organism: Rattus norvegicus
Source: TISSUES (Jensen lab), experiments channel; confidence from 1 to 5 (part 4 of 5)
Aspect: BrendaTissueOBO

Genes annotated directly: confidence 1, BodyMap; MIT, continued:
Vapb, Vars1, Vars2, Vasn, Vbp1, Vegfd, Vezt, Vipas39, Vkorc1, Vldlr, Vma12, Vmac, Vnn1, Vps11, Vps18, Vps25, Vps26b, Vps51, Vps53, Vps9d1, Vrk2, Vsig10, Vstm4, Vsx1, Wars1,
Wars2, Wdhd1, Wdr11, Wdr13, Wdr18, Wdr20, Wdr24, Wdr25, Wdr3, Wdr37, Wdr4, Wdr41, Wdr44, Wdr45, Wdr46, Wdr47, Wdr48, Wdr5, Wdr53, Wdr5b, Wdr6, Wdr7, Wdr70, Wdr73, Wdr81,
Wdr83, Wdr89, Wdr90, Wdsub1, Wdtc1, Wee1, Wfdc21, Whamm, Wipf2, Wipi2, Wls, Wrap53, Wrap73, Wrnip1, Wwc2, Wwox, Wwtr1, Xab2, Xcr1, Xpa, Xpc, Xpnpep3, Xpo4, Xrcc1, Xrcc6,
Xxylt1, Yae1, Yaf2, Yap1, Yars1, Yars2, Yeats2, Yes1, Yipf1, Yipf2, Yju2, Yju2b, Yod1, Ypel2, Yrdc, Zap70, Zbed3, Zbed4, Zbp1, Zbtb14, Zbtb17, Zbtb2, Zbtb21, Zbtb22, Zbtb24,
Zbtb25, Zbtb34, Zbtb39, Zbtb4, Zbtb40, Zbtb43, Zbtb45, Zbtb46, Zbtb48, Zbtb5, Zbtb6, Zbtb7a, Zbtb7b, Zbtb8os, Zbtb9, Zc2hc1a, Zc3h10, Zc3h12a, Zc3h13, Zc3h18, Zc3h3, Zc3h8, Zcchc10, Zcchc14, Zcchc2,
Zcchc24, Zcchc3, Zcchc4, Zcrb1, Zdhhc1, Zdhhc13, Zdhhc14, Zdhhc16, Zdhhc2, Zdhhc24, Zdhhc3, Zdhhc6, Zdhhc9, Zer1, Zfand1, Zfand2a, Zfand2b, Zfat, Zfp1, Zfp105, Zfp12, Zfp128, Zfp133, Zfp142, Zfp143,
Zfp157, Zfp182, Zfp212, Zfp213, Zfp219, Zfp236, Zfp251, Zfp267, Zfp276, Zfp277, Zfp282, Zfp318, Zfp319, Zfp322a, Zfp324, Zfp330, Zfp335, Zfp346, Zfp35, Zfp362, Zfp366, Zfp367, Zfp36l2, Zfp384, Zfp385a,
Zfp394, Zfp395, Zfp41, Zfp414, Zfp422, Zfp444, Zfp451, Zfp455, Zfp46, Zfp467, Zfp496, Zfp507, Zfp511, Zfp512, Zfp512b, Zfp513, Zfp516, Zfp518a, Zfp521, Zfp523, Zfp526, Zfp593, Zfp597, Zfp598, Zfp608,
Zfp609, Zfp61, Zfp617, Zfp623, Zfp629, Zfp637, Zfp639, Zfp64, Zfp652, Zfp653, Zfp654, Zfp668, Zfp672, Zfp687, Zfp688, Zfp691, Zfp709, Zfp710, Zfp717, Zfp719, Zfp746, Zfp748, Zfp770, Zfp771, Zfp777,
Zfp787, Zfp799, Zfp821, Zfp827, Zfp830, Zfp84, Zfp846, Zfp952, Zfp956, Zfp964, Zfpl1, Zfpm1, Zfta, Zfyve1, Zfyve19, Zfyve21, Zfyve27, Zhx1, Zhx3, Zkscan1, Zmat1, Zmat5, Zmiz1, Zmym1, Zmym6,
Zmynd19, Znf431l4, Znf48, Znf865, Znhit1, Znhit2, Znhit3, Znhit6, Znrd1as1, Znrd2, Zpbp2, Zrsr2, Zrsr2-ps1, Zscan21, Zscan22, Zscan25, Zswim1, Zswim3, Zswim4, Zswim6, Zwilch, Zxdc

Genes annotated directly: confidence 0, BodyMap (539):
C4h12orf71, Chial1, Slc38a3, Rpl19l4, Wwc1, Il17c, Rpl36al-ps5, Flacc1, Raet1ll1, M0RDE0_RAT, Leap2, Vwa5a-2, Inca1, Trim15, Chrm5, Hdx, Reg3b, Vwa5a, Ttc22, Ccdc122, F1M1P0_RAT, C2cd4b, Spaca5, Syne4-2, Gapdhs,
Chad, Smyd1, Serpinc1, Esrp2, Ino80b, Mrpl30, Slc16a11, Mapk10, Tmc5, Tmigd1, Drc12, Kirrel3, Fgf22, Dnd1, Gpr151, Mat1a, Rpl14l1, Mab21l1, Ccdc73, Defb21, Cd99l2, D3Z8F3_RAT, Pcdh15, Rn50_13_0849.2, Pld6,
D4A3A5_RAT, Sycp3, Vcf2, F1LPW6_RAT, Glra4, Ambn, Spata21, E9PTV9_RAT, ENSRNOP00000058750, Dbndd1, Acot4, Spata25, Gata1, D3ZV10_RAT, F1LY43_RAT, Tldc2, Polr2i, Dear, Fam163b, Csprs, Chrna2, Smr3b, Ca5a, Adam30, Iapp,
Slc5a5, F1LUW0_RAT, Mybpc3, Or5a3, Npr3, Myh6, Chl1, Usp29, Heatr9, Or6k8, Hao2, F1LX92_RAT, Tmem30c, Lgals12, Lrrc39, Kcng4, Tvp23a, Acod1, D3ZSR8_RAT, Or12d14b, Aldh1l1, Dbh, Eml6, Tm4sf20, D4AAJ3_RAT,
Spink1l, B4gat1, Fsd1, Vxn, Alkbh6, 1810009J06Rikl, Pvalb, Tmem139, Hsd3b3, Cfap157, Lrrc14b, Il23r, Perm1, Atp8a2, Tspan1, Tssk6, rCG_63658, F1M7A9_RAT, Slc3a1, Tnfrsf11b, Tm4sf19, Pdzd9, D3ZW28_RAT, Or12j4, Scgb1c1,
Prss59, Cideb, Zfp420, Map3k15, Ttc16, F1M0S7_RAT, Ptprn2, Cdnf, Megf11, Ttc21a, Lrp2bp, Syn3, Cimap1a, Piwil1, Trim31, RT1-Ha, F1LZG0_RAT, Prcd, Kcne1, Rplp1l3, Marco, Znf442-2, D3ZV29_RAT, Cacnb4, D3ZZ60_RAT,
Slc6a15, Ssmem1, Magix, F1LUU5_RAT, Stmn3, D4ABQ2_RAT, Tas1r3, Naglt1, LOC500594, M0R926_RAT, Fscn2, Prss48, Slc22a12, Pla2g4f, Gpld1, Gjb1, Vtn, LOC100362981, D4A0J6_RAT, F1LT90_RAT, Serpina3c, F1M053_RAT, Ric3, Tssk4, Zbtb33,
Gpr63, 5330417C22Rik, M0RCY4_RAT, D3ZJH5_RAT, M0R7F5_RAT, Slc25a18, Cdh19, C20h21orf58, Nrg4, Rex2, Rsph14, Slc35g3, LOC100362040, Cyp2c12, Tssk3, Galntl5, D3ZY63_RAT, Reg3a, Enox1, Cep126, Rasl2-9, F1M834_RAT, Ldoc1, Kcnmb3, Tmprss2,
Hspb9, Aass, M0R6F6_RAT, Atp1b4, Stkld1, Rn50_20_0464.2, Serpine3, Hgfac, Rnf39, Prox2, Doc2a, D3ZI75_RAT, Pnpla3, Spock1, Anxa9, Fer1l6, Scd3, Tmem269, D3ZIM9_RAT, Prss58, Tp53tg5, Tssk5, D4A290_RAT, Pkp3, Tulp2,
Mmp24, Rn50_10_0890.4, Miip, Slc51a, Lrrc52, Abca5, D3ZLG3_RAT, Frey1, Dnah9, Cpn1, Insyn2a, Rasef, Zfp14, Slc7a12, D3ZNL9_RAT, Nr5a2, LOC100363867, Kap, Bnc1, Pou3f2, Stk32a, Rnf32, A0A0G2JZB3_RAT, Drc5, M0R4Y7_RAT,
C10h17orf107, Brsk2, Miox, Xkr6, F1LSY9_RAT, LOC500702, Scx, LOC108351703, Chd5, Tlk1, Akr1b7, Cyp26c1, Scgb3a1, Clec2d2l3, LOC100912416, Gatc-2, Rpusd2, Rag1, Sgpp2, Cerkl, Dcdc2b, Lrriq4, Cox7a1, Gcg, Kng1,
Slc5a10, Atp6v1b1, Slc2a12, Tomt, C6, Cyp19a1, M0RCS9_RAT, Eya4, M0R3M3_RAT, Erich6b, Slc46a2, F1LU03_RAT, Ccdc175, Cplx3, Hdac6, Celf3, Fosl1, Cwc22-ps1, Zfp7, Lrrc19, Adhfe1, Ndst3, Nufip2-ps1, D3Z942_RAT, D3ZQ96_RAT,
F1LWP8_RAT, Nmrk2, Grin3b, Fam24a, Pfn2, Sack1a, D4A647_RAT, Ccdc150, M0RCX1_RAT, Chrna3, F1M1J6_RAT, Gpr17, D3ZWL0_RAT, Dsg3, D4A201_RAT, LOC102553823, Znrd1as, Mapre2, LOC501038, Chrna1, Neb, M0R5Y8_RAT, C19h19orf67, Aldh8a1, Crb3,
Lrrc43, Cyp11a1, Exd1, Ak5, Spmip8, Pcgf6l1, Tmem191c, Htr1f, Tmod4, Vom2r9, Kcnj9, LOC100363193, Acss3, M0R6A8_RAT, Fndc3c1, Tmem207, Muc16, M0R7A4_RAT, Gp5, Proca1, M0RA24_RAT, Il17rb, Aldh1a1, Apoa2, Sftpa1,
Htr5b, Haus1, Fbp1, Sel1l3, RGD1306474, D3ZVY6_RAT, D3ZRS6_RAT, Psma8, 1700109H08Rikl, Or4e1, F1LUI2_RAT, Orm1, Sfnl1, Pcdh9, Bpifc, Impg2, Tmed11, E9PTU6_RAT, Spacdr, Csta3, Tmem253, Angptl3, Hbb-bs, Nobox, LOC102547344,
Mesp2, Akr1c8, Naaladl1, Dynlt4, Grifin, ENSRNOP00000056277, Mixl1, Rimbp2, Ttc39a, Cimap2, Rgsl2h, F1M024_RAT, Hells-2, Chrna5, Serpinb11, D3ZZC7_RAT, Prmt6, Gspt1, Pde6b, Cnr1, Lrrc31, Spats1, Ttn, LOC100364769, M0R6S6_RAT,
Or5an6, Lonrf2, Ppfia2, Asb14, Lrrc72, D4A8X2_RAT, Rn50_13_0828.3, Matcap2, Rnf225, Usp50, Pah, D4A870_RAT, Sfrp5, Smco1, Fndc8, Or6k4, Rps19l3, F1M5B1_RAT, Spink4, Ppp1r27, LOC499796, Agmo, ENSRNOP00000048585, Aldh1l2, Snurf-ps2,
Rpe65, Lrp1b, Arg1, Gzmfl1, Slco1b2, Egfem1, Prr15l, Aqp11, Idi2-ps1, Gpr87, M0R7M3_RAT, Actl7a, Grm2, Fndc7, Rxfp1, D3ZQ91_RAT, Gbp3, Cgn, Ppcdc-2, Spmip3, Cpvl, Ecm2, Raver2, F1M172_RAT, Gli1,
Pilrb2l1, Casr, D3ZGY4_RAT, Nphs2, Vcsa2, Vom1r80, Apoh, Gal, Gbp1, Vsnl1, Stpg4, Hjv, Vom2r31, Dnah11, Hsd17b6, D3ZCH5_RAT, M0R8M4_RAT, Acox2, Fbxl18, D4A9T8_RAT, F1LUE9_RAT, Wnt2b, M0R8U6_RAT, F1M1L3_RAT, Surf4,
Kcnmb2, Pum3l1, B3gat2, Ptf1a, Pck1, Ttpa, Eml5, D3ZV53_RAT, M0R5R7_RAT, 1700066B19Rik, Ca12, Cacng5, Uchl3, Gng11, D3ZNA3_RAT, Cfap100, Aqp8, Lrtm2, SH_RAT, Dusp11, D3ZA49_RAT, D3ZC69_RAT, Necab1, Tmem52, Drc9,
D3ZFK7_RAT, Fbxl2, Rpl15l2, Prss12, Slc7a13, A0A096P6M4_RAT, Pdzk1, Rps26l1, 1700001K19Rikl, LOC100363289, Or2ag13, Sprn, Itih4, Hcn3, Smad9, Fam81b, C5h1orf216, Ovol1, RT1-M6-2, Gpha2, Cyp2c7, Gpr137c, Adam6, Nsun4, Ms4a4a,
D3ZE97_RAT, F1LR97_RAT, Amhr2, Q6TXE5_RAT, Fras1, Nanog, Mettl21c, Bicdl2, rCG_63673, Nr1i3, Zfp605, Angptl8, Mill1, C3h20orf144

Genes annotated directly: confidence 2, Array; BodyMap; 1 more (106):
- Psma6 (proteasome 20S subunit alpha 6)
- Srgn (serglycin)
- Ywhae (tyrosine 3-monooxygenase/tryptophan 5-monooxygenase activation protein, epsilon)
- Nfkbia (NFKB inhibitor alpha)
- Ndufb10 (NADH:ubiquinone oxidoreductase subunit B10)
- Atp5mc2 (ATP synthase membrane subunit c locus 2)
- Gnb1 (G protein subunit beta 1)
- Atp5if1 (ATP synthase inhibitory factor subunit 1)
- Lgals1 (galectin 1)
- Cdc37 (cell division cycle 37, HSP90 cochaperone)
- Tomm6 (translocase of outer mitochondrial membrane 6)
- Gstp1 (glutathione S-transferase pi 1)
- Evl (Enah/Vasp-like)
- Arf6 (ARF GTPase 6)
- Hmgb2 (high mobility group box 2)
- Ap2m1 (adaptor related protein complex 2 subunit mu 1)
- Alox15 (arachidonate 15-lipoxygenase)
- Grina (glutamate ionotropic receptor NMDA type subunit associated protein 1)
- Pebp1 (phosphatidylethanolamine binding protein 1)
- Pf4 (platelet factor 4)
- Myl9 (myosin light chain 9)
- S100a4 (S100 calcium-binding protein A4)
- Atp5mc1 (ATP synthase membrane subunit c locus 1)
- Cd37 (CD37 molecule)
- Pdia6 (protein disulfide isomerase family A, member 6)
- Cd72 (Cd72 molecule)
- Prr13 (proline rich 13)
- Aprt (adenine phosphoribosyl transferase)
- Atp5pd (ATP synthase peripheral stalk subunit d)
- Elob (elongin B)
- Spint2 (serine peptidase inhibitor, Kunitz type, 2)
- Ddx39b (DExD-box helicase 39B)
- Csnk2b (casein kinase 2 beta)
- Ndufb2 (NADH:ubiquinone oxidoreductase subunit B2)
- Cd82 (Cd82 molecule)
- Pkm (pyruvate kinase M1/2)
- Ly86 (lymphocyte antigen 86)
- Rps27l (ribosomal protein S27-like)
- Ctse (cathepsin E)
- Edf1 (endothelial differentiation-related factor 1)
- S100a9 (S100 calcium binding protein A9)
- Tmed2 (transmembrane p24 trafficking protein 2)
- Ezr (ezrin)
- Map4k1 (mitogen activated protein kinase kinase kinase kinase 1)
- Bsg (basigin)
- Rac1 (Rac family small GTPase 1)
- Cox5a (cytochrome c oxidase subunit 5A)
- Gnb2 (G protein subunit beta 2)
- Rab11b (RAB11B, member RAS oncogene family)
- Ywhab (tyrosine 3-monooxygenase/tryptophan 5-monooxygenase activation protein, beta)
- Macroh2a1 (macroH2A.1 histone)
- RT1-S3 (RT1 class Ib, locus S3)
- Snrpb (small nuclear ribonucleoprotein polypeptides B and B1)
- Eif4h (eukaryotic translation initiation factor 4H)
- Nucb1 (nucleobindin 1)
- Fbln5 (fibulin 5)
- Cxcl13 (C-X-C motif chemokine ligand 13)
- Ddt (D-dopachrome tautomerase)
- Coxfa4 (cytochrome c oxidase associated subunit FA4)
- Btg2 (BTG anti-proliferation factor 2)
- C1qbp (complement C1q binding protein)
- Ldha (lactate dehydrogenase A)
- Dgka (diacylglycerol kinase, alpha)
- Ndufb11 (NADH:ubiquinone oxidoreductase subunit B11)
- Anxa2 (annexin A2)
- Acap1 (ArfGAP with coiled-coil, ankyrin repeat and PH domains 1)
- Bin1 (bridging integrator 1)
- Atp6v0c (ATPase H+ transporting V0 subunit C)
- Ifitm3 (interferon induced transmembrane protein 3)
- Man2b1 (mannosidase, alpha, class 2B, member 1)
- Timp2 (TIMP metallopeptidase inhibitor 2)
- Cct3 (chaperonin containing TCP1 subunit 3)
- Myl12b (myosin light chain 12B)
- Clta (clathrin, light chain A)
- Nucleolin (nucleolin multifunctional protein)
- Nxf1 (nuclear RNA export factor 1)
- Snrnp70 (small nuclear ribonucleoprotein U1 subunit 70)
- Psmb8 (proteasome 20S subunit beta 8)
- Col3a1 (collagen type III alpha 1 chain)
- H2az1 (H2A.Z variant histone 1)
- Phb2 (prohibitin 2)
- Ccl5 (C-C motif chemokine ligand 5)
- Ndufb9 (NADH:ubiquinone oxidoreductase subunit B9)
- Nedd8 (NEDD8 ubiquitin like modifier)
- Ppdpf (pancreatic progenitor cell differentiation and proliferation factor)
- Irf3 (interferon regulatory factor 3)
- Ubxn1 (UBX domain protein 1)
- Park7 (Parkinsonism associated deglycase)
- Sri (sorcin)
- Ndufa6 (NADH:ubiquinone oxidoreductase subunit A6)
- Psmb9 (proteasome 20S subunit beta 9)
- Fis1 (fission, mitochondrial 1)
- Mdh2 (malate dehydrogenase 2)
- Chmp2a (charged multivesicular body protein 2A)
- Mgp (matrix Gla protein)
- Atp2a3 (ATPase sarcoplasmic/endoplasmic reticulum Ca2+ transporting 3)
- Stmp1 (short transmembrane mitochondrial protein 1)
- Pnn (pinin, desmosome associated protein)
- Dynlrb1 (dynein light chain roadblock-type 1)
- Ctdsp1 (CTD small phosphatase 1)
- App (amyloid beta precursor protein)
- Add1 (adducin 1)
- Ctbp1 (C-terminal binding protein 1)
- Taf10 (TATA-box binding protein associated factor 10)
- Arf4 (ARF GTPase 4)
- Ppp1cc (protein phosphatase 1 catalytic subunit gamma)

Genes annotated directly: confidence 1, Array; MIT | confidence 2, BodyMap (385):
Ap1b1, Arfrp1, Gzmk, Mapre1, Dapk3, Naa15, Stx12, Cd38, Rbmx, Anxa4, Nptn, Foxn3, Lgals3bp, Stk25, Plek, Nln, Kmo, Apol3l1, Dctn1, Rhd, Skic8, Aldh2, Rab6a, Rnh1, Sort1,
Atp6v1b2, Polr3k, Cd2, Ltbp1, H2ax, Sptan1, Tgfbr3, RT1-M3-1, Exoc3, Gzmm, Parp1, Hyou1, Dhx36, Map3k8, Mrpl24, Snx4, Cd40, Tfrc, Apobec1, Ssrp1, Inpp5d, Cpt1a, Plpp3, Rgs19, Kdm3a,
Acadm, Fasn, Fam32a, Aftph, Anxa6, Vps4a, Pygl, Mgmt, Scaf8, Nolc1, Unc50, Vsir, Hax1, Cd44, Rala, Hbp1, Psmd2, Rpn2, Glg1, Rpap2, Acadvl, Ralgapa1, Blmh, Rabep1, Pcmt1,
Hes1, Rfc1, Msmo1, Ate1, Ptpre, Slc15a4, Ube2g1, Pkn1, Dbnl, Pcmtd2, Dbp, Prune2, St6gal1, Arfgap1, Vamp5, Ormdl3, Vat1, Scd, Vav1, Rhob, Sirpa, Rb1, Kxd1, Anxa3, Arl5a,
Cnot2, Celf2, Hadhb, Guk1, Nup210, Top1, Sirt7, Art2b, Nktr, Timm17a, LOC102546572, P4ha1, Tpm2, Pcolce, Pstpip1, Nf1, Hibadh, Tbce, Hsd11b1, Pcm1, Cdc123, C19h19orf53, Crot, Nup153, Ppip5k2,
Cdk4, Por, Nxt1, Ptk2, Cyth2, Capg, Aqr, Mx2, Zup1, Rab14, Pja2, Slc16a1, Itpr1, Slc25a30, Dpp4, Nrdc, Mybbp1a, Rilpl2, Prpsap2, Eftud2, Rcn2, Arrb2, Junb, Dnaja3, Ss18,
Lrpap1, Gsk3b, Ywhag, Tubb4b, Lat, Oat, Nop58, Dlg1, Ap2a2, Eif2ak3, Rab5b, Fryl, Supt5h, Mtdh, Prim1, Mapk1, Cpq, Eif2ak2, Arfgap2, Slc8a1, Sin3b, Atp6v1c1, Ivd, Mrps31, Dpp3,
Slc35b1, Ubr1, Il33, Hagh, Tufm, Atp2c1, Csnk2a1, Vegfa, Ppm1a, Atg16l1, Trap1, Idh1, Capn2, Pros1, Marchf8, Rnmt, Gtf3c1, Plin2, St13, Slc16a6, Akap11, Cd8a, Tlr7, Cdk13, Uso1,
Farsa, Cd1d1, Prkaca, Rab4b, Cd200, Bag6, Hspa4, Pip4p1, Tnrc6b, Nnt, Hps3, Nckap1, Nup98, Ube2j2, Tcf4, Ric8a, Mgst3, Snf8, Lypd8l1, Lztr1, Gtf2f2, Adar, Cyfip2, Mcm7, Ufsp2,
Nrp1, Ppp1r12a, Phf20, Kras, Slc25a17, Atp6v0a1, Csnk1d, Ormdl2, Kctd20, Ahcy, Tpd52l2, Tmem183a, Klhdc3, Sec31a, Ginm1, Pdgfra, Xpnpep1, Sirt2, Lcp2, Nras, Psmc3, Cnn3, Slbp, Scamp2, Eif3d,
Gps1, Nfyc, Fbxo38, Eif2b5, Cast, Mydgf, Eid1, Ero1b, Tmed10, Dapk2, Stk24, Asah1, Ppp6c, Igsf6, Khdrbs1, Rab3ip, Cops8, Dnm1l, Trappc6b, Dpy19l1, Gucy1b1, Mrpl23, Pggt1b, Chd2, Ppp3ca,
Ptk2b, Ubqln1, Ninj1, Ryk, Mllt10, Gng10, Smc3, Prps2, Ehmt2, Mx1, Zfp386, Fbxo22, Vezf1, Gak, Pdcd2, Rbl2, Hk1, Ankfy1, Il4r, Zfp148, Ap3m1, Plaa, Stx4, Psmc5, Ubac2,
Gtf2b, Ncaph2, Ttc3, Tbc1d2b, Fkbp3, Add3, Creg1, Anapc4, Rbck1, Aph1a, Mfng, Nr1h2, Sdhaf2, Urod, Stx8, Ddost, Nr1d2, Prkch, Dusp6, Sord, Dyrk1a, Cnppd1, Synj1, Lims1, Mapkapk2,
Mark3, Nr3c1-2, Rad23a, Chka, Dynlt1, Kdr, Mrpl58, Pitpnb, Dync1h1, Rassf5, Rps6kb1, Eif2d, Pip5k1c, Sumo1, Aco1, Tatdn2, Mdm2, Pi4kb, Gaa, Dync1i2, Ece1, Mthfd1, Dab2, Crip2, Dnajb9,
Rassf2, Usf1, Got2, B4galnt1, Ing4, Rictor, Pea15, Cdipt, Arhgap1, Exoc6, Ccng1, Ube2g2, Psmd13, Trim8, Nup50, Bid, Ppid, Aldh3a2, Casp3, Stip1, Itgb7, Ptpra, Aagab, Cdc5l, Pgrmc1,
Hikeshi, Tmem71, Pmpca, Tcn2, Rbm10, Ensa, Sod2, Edem3, St3gal5, Scfd1

Genes annotated directly: confidence 3, BodyMap | confidence 2, MIT (100):
Actr3, Adipor1, Ahsp, Arhgdib, Arpc3, Arpc5, Atp5me, Atp5mg, C1qa, Calm2, Caprin1, Ccl21, Cct4, Cct5, Cd164, Cd19, Cd22, Cfl1, Clk1, Cnn2, Coch, Coro1b, Cox7c, Cr2, Csf1r,
Ctsa, Ctsz, Cyb561a3, Cybb, Cytip, Ddx17, Ddx5, Dynll1, Eef1b2, Eif4a1, Eif4b, Eif5a, Fcna, Gmfg, H3f3a, H3f3b, Hnrnph1, Hspa8, Ifi27, Ifi30, Igfbp7, Impdh2, Jchain, Laptm5, Lcp1,
Lgmn, Limd2, LOC100359951-2, Lsp1, Lyz2, Mbnl1, Ms4a1, mt-Nd3, Npc2, Ostf1, Pabpc1, Pfdn5, Plac8, Pnp, Psmb10, Ptprcap, Rac2, Ran, Rbm3, Rpl12, Rpl34, Rpl36a, Rpl36al-2, Rpl37a-ps1, Rpl6,
Rpl7, Rplp2l2, Rps10, Rps14, Rps17, Rps21-2, Rps4x-2, RT1-Db1, Sat1, Serf2, Sf3b1, Sh3bgrl, Skp1, Slpi, Snx5, Sumo2, Tagln2, Tmem123, Tmem176b, Tspan13, Txn1, Tyrobp, Ube2d3, Uqcrh, Wdr1

Genes annotated directly: confidence 2, Array; BodyMap | confidence 1, MIT (330):
Acaa2 Acat1 Acly Acsl5 Adipor2 Akap8 Akr1b1 Akt1 Amd1 Anapc5 Anxa1 Anxa5 Ap2s1 Apeh Apex1 Aplp2 Arhgap25 Arhgap30 Arl1 Arpc5l Atp13a1 Atp1a1 Atp1b1 Atp1b3 Atp2a2
Atp6v1a Atp6v1d Atp6v1f Azin1 Becn1 Bloc1s2 Blvra Brcc3 Bud31 C17h5orf24 Calu Camk2d Cand1 Capza1 Casp1 Casp2 Cat Cbfb Ccnd3 Ccnl1 Cd24 Cd247 Cd3d Cd3g Cd47
Cd59b Cd9 Cdk17 Cdk5rap3 Celf1 Cept1 Chmp1a Chordc1 Churc1 Ckb Clns1a Cmtm6 Cnpy2 Comt Copz1 Cpsf7 Cr1l Cript Ctsl Cxcr4 Cyb5a Cyc1 Cyp1b1 Cyp51 Dars1
Ddx21 Ddx39a Ddx46 Ddx50 Decr1 Dhx9 Dlst Dnaja1 Dnaja2 Dnajb1 Dnajc5 Dnm2 Dnpep Dock8 Dut Dync1li2 Ech1 Eed Eif2s1 Eif3b Eif4e2 Elovl5 Enpp2 Erp29 Etfa
F1M7Z6_RAT F2r Fcgr2b Fkbp1a Fkbp4 Fnta Fuca1 Furin Fyn G0s2 G3bp2 Gabarapl2 Gbp2 Gclm Gde1 Ggh Glod4 Gnl3 Grb2 Grpel1 Gsta1 Gsto1 Hadha Hck Hdac2
Hdlbp Hmbs Hmga1 Hmgcs1 Hsd17b4 Hspa9 Hsph1 Icam1 Id3 Idh2 Ifrd1 Igf1 Il18 Il1b Il6r Ilkap Impa1 Insig1 Ipo7 Irf7 Kars1 Kiaa0040 Kiaa0930 Lamp2 Lck
Ldhb Lgals3 Lipa Lrrc59 Lta4h Lypla1 Maea Man1a1 Map2k1 Map2k2 Mapk14 Mat2a Matr3 Mcm6 Mdh1 Mgat1 Mgat2 Mgst1 Micos13 Mmadhc Morf4l2 Mprip Mrpl13 Mrpl3 Mycbp2
Naa20 Nap1l4 Napa Ndufa5 Ndufa8 Ndufb3 Ndufb5 Ndufb6 Ndufc1 Ndufc2 Ndufs4 Ndufs7 Ndufs8 Ndufv2 Nek7 Nfe2l2 Nfkb1 Nme1 Nmt1 Nr1h3 Nsfl1c Nudt4 Nup58 Nup62 Nup88
Odc1 Pafah1b1 Papola Pcmtd1 Pdcd10 Pde4b Pdha1 Pdhb Pdlim1 Phax Pkib Plaat3 Plekha1 Plekho1 Plpp1 Plrg1 Pmpcb Pnrc1 Pnrc2 Polr2g Ppm1b Ppp2cb Ppp2r1a Ppp2r2a Ppp2r5a
Prdx3 Prdx6 Prkacb Prkcd Prpsap1 Psma1 Psma3 Psma4 Psma5 Psmb2 Psmb6 Psmc1 Psmc2 Psmc4 Psmd1 Psmd11 Psmd4 Psme2 Ptbp3 Ptpn1 Ptpn2 Pttg1ip Rab10 Rab11a Rab28
Rabggtb Raf1 Ralbp1 Rbbp7 Rchy1 Rev1 Rfc4 Rfx5 Rgs18 Rheb Ripk3 Rnf130 Rpa3 Rtcb S100a8 Scarb1 Scp2 Sdha Sec11a Sec61b Sec62 Serinc3 Serinc5 Serpinb9 Sh2b3
Sh3kbp1 Slc25a11 Slc25a4 Slc3a2 Slc4a7 Smad2 Smc1a Smc4 Snap23 Snd1 Sorbs2 Srsf11 Ssb Ssr3 Stat1 Stat2 Stk38 Stx5 Suclg1 Tars1 Tbc1d23 Tbk1 Tcp11l2 Tecr Tex261
Tf Timm29 Tmpo Tns3 Tor1aip1 Tpd52 Tpm1 Tpp2 Tprg1l Tra2b Tsc22d1 Tspan3 Tspo Tvp23b Twf1 Txnl1 Txnrd1 Ube2i Ubr5 Uqcrc2 Use1 Vamp3 Vmp1 Vps29 Washc3
Xdh Xrn2 Ythdc1 Zfand6 Zranb2

Genes annotated directly: confidence 1, BodyMap | confidence 0, MIT (763):
Dhrs7l1, Zfp664, Zfp955a, Spata46, Tmem44, Plekha7, Arl5b, Nin, Hk3, Slc39a8, Mpdz, Ccser2, Hlcs, Prrg4, Ly6k, Cdc14b, Lpp, Zfp819, Esco2, Zscan20, Kcnk6, Stard9, Ro60, Scube2, Purg,
Klf12, Qtgal, Exog, Abitram, Acot11, Zfp280c, Mcc, Knop1, Wdr35, Carf, Ston1, Gk5, Tmem267, Cers6, M0RAW9_RAT, Il13ra1, Hexim2, Cnnm2, Mospd1, Cpne4, Acadsb, Disc1, Zfp287, Ralgps1, Pdxdc1,
Kctd14, Smim35, Sntb1, Mfsd8, Gan, Atp8b1, Mterf2, Qser1, Mtmr7, Rn50_10_0699.2, Ophn1, Ttc39b, Pgap1, Arl13b, Cmtm4, Hdac8, Zmiz2, Dip2c, Slc4a4, Fam204a, Zfp397, Bhlha15, D3ZLR0_RAT, Zfp780b-ps1, Fbxo4,
Piga, Cldn15, Jmjd4, Zfp839, Vangl1, Nek1, Ect2, Tmtc3, Nt5dc3, Nipal1, Wfikkn1, Sowahc, Adamts1, Zfp532, Rnls, Arhgap28, Lnx1, Tlcd2, Snx16, Mb, Zfp455l1, Wdr59, Rfx3, Sema3a, Cep162,
Emc9, Trat1, Zfp273l-ps1, Zfp872, Ubxn7, RT1-S2, Uprt, Ppm1e, Mr1, Pm20d2, Cep135, Ankrd6, Ces2b, Sft2d3, Pard3b, Tbc1d30, Zfp707, Rassf6, Coa7, Pilrb1l2, Mis18bp1, Paqr9, Serac1, Il12rb2, Stox1,
Pik3cb, C1h10orf88, Zfp37, Abtb2, Dusp19, Prokr1, Aox1, Jade3, Slc18a2, Il13ra2, Rad54l, Rwdd3, Pnpla4, Fam149a, Kiaa1328, Plekhh2, Slc24a5, Dnhd1, Mtx3, Usp31, Tnnc2, Tbc1d19, Neu3, Ticam2, Atp11c,
Golm2, F1M861_RAT, Farp2, Ca3, Gpsm2, Ptpn4, Ncr3, Lgr4, M0R5W5_RAT, Ccnb1ip1, Nipa1, Tead3, Nudt12, Zfp658, Cd300c, Atad5, Ccdc126, Oit3, Tspyl5, Exosc8, Urb2, F1M4I8_RAT, Tspyl4, Rad9b, Zfp136,
Mettl15, Sfxn4, Dtl, D3ZXG1_RAT, Myh10, Etl4, Shq1, F1M556_RAT, Scin, Slc22a4, Cd46, Abl1, Zfp52, Kcne5, Tnfsf8, Tecpr2, Nbeal1, Trim2, Ubxn11, Zbtb3, Cenpa, Pde7b, Extl2, Cyp2t1, Lrp4,
Plxna4, Adam4, Cip2a, Znf846, LOC102556410, Pcdhga2, Noct, Mtbp, Aste1, Wdr19, Ccdc14, LOC100909964, Pdzd2, Bnip3, Agbl5, Pkml1, Ccdc136, Faslg, Cd160, Zfp518b, Afg2b, Hacl1, Fam199x, Magi3, Cyp2r1,
Zfp873, Slc22a23, Kcnj2, Ppp1r26, Dph6, Cep85l, Retreg1, Krt8, Cntln, Haus8l2, Ifgga4l, Zfp329, Lair1, Ift57, Airim, Stard6, Masp1, Sox6, Fancb, Lyrm1, Med12l, Tmtc4, Arhgef39, D3ZLM1_RAT, Tmem81,
Cep78, Otub2, Entpd7, Ccne2, Mmp8, Nol4l, Dnal1, Mamdc2, Cmbl, Trpt1, Slc7a2, Klhl26, Sec22c, Batf2, Rab26, Tead2, Adam23, Tcaim, Zfp764, Mtfp1, Tgif2, Ercc6l, D3ZPL5_RAT, Tlr6, Wdr76,
Rskr, Elac1, Mfn2, Ceacam18, Arl6, Zfp641, Zranb3, Zc3h6, Lpar5, Tfcp2l1, Zfp78, Tom1l1, Lrp8, Cep70, Fam171b, Coil, Cpeb2, Zfp865, Cd209, Tasp1, Phldb2, Slc25a40, Asap3, Prdm10, Tmem45b,
Edaradd, Wnt16, Acta1, Mblac2, Adat2, Myo19, Rxylt1, Il9r, Mmaa, Kat2b, Mtrf1, D3ZXT7_RAT, Tlcd1, Atmin-ps2, Diaph3, Opn3, Zfp612, Angpt1, Mcmdc2, Sgsm3, Tlcd3a, Mip, Pilrb1l1, Gfod2, Depdc1,
Dsel, Rexo5, Slc16a9, Tnni2, Cdon, Mitf, Ccdc15, Ldlrad1, Gli4, Olr1585, Da2-19, Rec114, Dlg5, Taco1, Shisal2b, Ccser1, H2bc27, Eri2, Tars3, Ttk, Ttll5, Gins3, Zfp708, Zfp606, Rpl23al4,
Bard1, Eif5a2, Zbtb37, Pcdhga7, Prickle1, Gpr157, Ankrd26, Slc25a51, Rab39a, Negr1, Zfp300, Cntf, Pik3c2a, Dixdc1, Arhgap32, Pard6b, Mcph1, Bltp3a, Prex2, Iftap, Slit3, Ubxn8, Kbtbd8, C8g, Tpk1,
Apcdd1l, Klhl15, Zfp39, Bbs7, Ptprd, Kntc1, P2ry1, Zfp28, Psd3, Ston2, Jmy, Styk1, Tpd52l1, Dynlt2b, Aamdc, Dock4, Dtwd1, Zswim5, Maff, Zfp949, Dennd2c, Rex2l3, Baiap2l1, Trim17, Znf780b,
Wwc3, Fbxo32, Nradd, Prox1, Klhdc1, Sinhcaf, Disp1, Lrrc29, Ankrd42, Tnfaip8l3, Serinc4, Stk35, LOC102555377, Agpat2, Sytl3, Nek4, Hsd17b13, Map3k1, Itga9, Usp53, Cenpk, Zfp866, Hid1, Gen1, Ccdc9b,
Ogfod1, Stxbp4, C2h4orf46, Tektip1, Robo2, Armcx5, H2ac21, Ncapg, Trmt44, Tbc1d16, Trim13, Myo1b, Ntn1, Dqx1, Ythdc2, Pdgfrl, Lsamp, Dpm3, Abl2, Hecw2, Ocrl, Zfyve9, Dnajb13, Pcdh7, Alkbh8,
Cfap97, Cyb5d2, Rn50_10_0706.2, Smim5, D3ZN57_RAT, Tab3, Rbm12, Pkhd1l1, Flvcr2, Grk4, Serpini1, Megf9, Zfp870, Spata7, Sestd1, Zbtb26, Fmn1, Zbtb49, Kctd12b, Ankrd39, Rbfox2, Simc1, Adat1, Enox2, Tspy26,
Flrt2, Fry, Fancc, Kif18a, Ehbp1, Rasal2, Tubb3, Trps1, Bcorl1, Dnai7, Stra6l, Brca2, Setbp1, Dmac2l, Lsm6, Slc10a6, Zfp874b, Klf7, Slco5a1, Hs3st3b1, D4AE02_RAT, Lclat1, Slc15a2, Abhd1, Tbc1d7,
Pdxkl1, Ccdc18, Mid1, Sgo1, Kcnj10, Setmar, Fat4, Sv2a, Camkmt, Dpf3, Aak1, Trabd2b, Mustn1, Dync2h1, Zfp560, Efcab7, Ehhadh, Cyb5r2, Col25a1, Mettl4, Qki, Angptl1, Rwdd2a, Sh3tc2, Zfand4,
Try5, Dipk1b, Tma16, Palb2, Ammecr1, Pstk, Rpgrip1l, Themis, Fabp3, Zfp365, Pank1, Abcc4, Dhdh, Ccl7, Amer1, Llph, Mocos, Guf1, LOC108349606, Rbpjl, D3Z874_RAT, Wif1, Zfp780b, F2rl3, Lrrc75b,
Ap4e1, Fdxacb1, Mob3b, Napb, Ears2, Etaa1, Sema3c, Atp2a1, Ephb2, Arhgef5, Poli, Alpk1, Zfp113, Ikzf2, Tc2n, Clcn5, Cep55, Zgrf1, Oas2, Dync2li1, Cysltr2, Klhl3, Slc39a5, Mnmip1, Gpr160,
Slc17a5, Rbm39, Pspn, Apol7bl1, Cysltr1, Ubxn2a, Zbtb41, Lrrc34, Sorbs1, Ago3, Zfp3, D3ZD02_RAT, Gpc4, Zfp77, Cd80, Bche, Cnbd2, Dock5, Prickle2, Zfp189, Mfsd4b, Mipol1, Crybg3, Jcad, Ano1,
Dmd, Slc67a2, Acer2, Sntb2, Mrpl36, Lrrn3, Camkk2, Brwd3, Cfap44, Nmrk1, Msantd7, Tmtc1, D4A829_RAT, Pde5a, Ttbk2, Tcp11l1, Mbnl3, Lrrc27, F1LT46_RAT, Zfp458, Pop1, Zfp764l1, Adcy9, Spata6, Spaca6,
Sctr, Tnnt1, Rab27b, F1M711_RAT, Clnk, Sh2d4b, Zfp69, Micu3, Chst13, Arid4b, Rn50_10_0702.4, Zng1a, Stxbp6, Atr, Zc3h12c, Slc38a6, Ccr1, D3ZE74_RAT, Spidr, Prdm11, Mturn, Akr7a3, Cxadr, Orc1, Arsg,
Ift122, Rnf217, Ldhd, Mrm2, D3Z7Y4_RAT, Dip2a, Bbs12, Lcor, Zfp398, Itprip, Ncr2l1, Ndufs5-ps2, Nudt13, Rn50_13_0829.4, Clec4a2, Rttn, Cdca2, Xrcc4, Dcun1d3, Gins2, Echdc3, Trmo, F1LVK8_RAT, Clec2d2l1, Faap24,
Lhfpl2, M0R6I1_RAT, Gprin3, LOC679894, Fancf, Sacs, Fitm2, Phka2, Zfp51l1, Zfp40, Kbtbd3, Vgll3, Hace1, Zdhhc21, Gtpbp8, Neurl2, Bclaf3, Invs, Osbpl6, Zpbp, Cd101, Pcdhga8, Elmod2, Fsip1, Zfp354a,
Mthfsd, rCG_42402, Gpt, Epb41l5, Gpr21, Lrp11, Sidt1, Robo1, Gucy1a2, Kif20b, Acat2l1, Casp12, M0RCJ6_RAT, C2h4orf33, Matn2, Ptger2, Pgam2, Pcdhb10, Rpgr, Zfp563, M0RDV6_RAT, Ttyh2, Zfp950, Samd4a, Cenpu,
Uqcr10, Bspry, Akap6, Usp44, Caprin2, Depp1, Tedc2, D4ACK9_RAT, Ube3d, Sync, Cyb5rl, Angptl7, Erp27, Ybey, Rad51, Tmem37, Braf, Tmem14a-2, Napepld, Amt, Ubtd2, Zfp53, Pafah2, Tex12, Or6n2,
Myh9-2, Mapk11, Lgals4, Slc25a2, Bbs5, Slc35d4, Pcdhgb5, Ccdc112, Zfp169, Thnsl1, Senp8, Gdf15, Cxcr6

Genes annotated directly: confidence 1, Array; BodyMap; 1 more (436):
Lpar1, Tnk2, Pgap2, Itgae, Slc7a1, Slc25a10, Stard3, Fmod, Aldh7a1, C7h8orf33, Tcta, Dhcr7, Cxxc5, Akip1, Ift25, Gne, Mrps11, Ccn1, Zbtb38, Hmgcl, Slc28a2, Trappc10, Pctp, Phb1, Fah,
Abi2, Pttg1, Rara, Idi1, Kcnab2, Alcam, Ergic1, Map1lc3b, Fer, Foxk2, Timp1, Arl6ip6, Mapk12, Ctbs, Pld1, Hsd17b10, Hgs, Pxn, Gon7, Plod3, Pde2a, Gosr1, Vhl, Klrb1a, Lemd2,
Pold3, Prmt1, Unc119, Usp37, Nenf, Dis3l2, Tbp, Fn1, Dusp1, Ccl2, Champ1, Bcar1, Rhno1, Slc37a4, Vcf1, Thra, Ndufaf3, Gskip, Wiz, Arl6ip4, Kifc3, Gsk3a, Alox5ap, Ptgs1, Mlst8,
Fam241b, Golgb1, Slc4a2, Cltb, Nr2f6, Ppif, Mal, Hacd3, Fdft1, Gch1, Tubg1, Acat2, Pdap1, Ercc1, Slc25a14, Cnksr3, Bdh1, Ptgir, Mrpl45, Yif1a, Med6, Hsf1, Mrto4, Rnaseh2a, Bckdha,
Inf2, Entpd2, Gstm1, Fhip2b, Neurl3, Jun, Sgk1, Ntf3, C4h2orf68, Mrpl11, Alg10, Cdc42ep3, Pygm, Galnt6, Txnrd2, Cebpd, Fstl1, Sfxn3, Polb, Aimp2, Gamt, Stk39, Btg3, Tango2, Pacs1,
Gse1, P2ry12, Tmsb15b2, Gyg1, Svil, Yipf3, Etfdh, Acadl, Scaf4, Anp32a, Crlf2, Slc12a4, Sos1, Hmgcs2, Agrn, Oma1, Dnaaf9, Rabep2, Ache, Ulk2, Pc, Pnpo, Ciao1, Hivep2, Wsb2,
Tmem69, Maoa, Pygb, Gfm1, Gsta4, Pmp22, Prkce, Srd5a3, Il15, Wbp4, Rab13, Nup54, Papss2, Zfp326, Ptprs, Nkapd1, Mrpl40, Anapc16, Ppt2, Ruvbl1, Klf10, Pin1, Gramd4, Mapk6, Crem,
Gpd2, Dclk1, Epor, Timm10b, Ghr, Zmym4, Chn2, Dnmt1, Nfyb, Pisd, Map2k5, Plekhm2, Eif2b2, Tcf21, Nfix, Mtor, Klc1, Ppox, Tmem126b, Tpst2, Nat1, Mta1, Pla2g4a, Rhoc, Mfsd12,
Adissp, Phrf1, Dcaf6, Dlat, Pex2, Msh2, Tgfb3, Zmym3, Ccdc124, Dpm2, Gabbr1, Tubgcp4, Ptpn23, Dlgap4, Fntb, Prkar2b, Cyp27a1, Kynu, Pex14, Med13l, Fbxw5, Mms19, Bicd2, Arpp21, Trappc1,
Mtmr10, Jtb, Bacc1, Supv3l1, Jag1, Rtn1, Ocln, Mcm5, Hspb6, Tfpi, Med4, Dennd3, Psen2, Sik2, Mapk9, Fmc1, Pex6, Ppp1r16b, Bet1l, Pcsk7, Asnsd1, Ugcg, Eif2b1, Esrra, Me1,
Map3k12, Abcd3, Fxyd1, Sh2b1, Klf9, Pip4k2c, Krtcap2, Pias3, Ralgds, Ylpm1, Ccnd1, Akap12, Cdk16, Tnfrsf21, Naa16, Minpp1, Adgrl2, Plec, Ppp5c, Cpsf4, Deaf1, Acsl1, Sigmar1, Htt, Agt,
Cibar1, Cnnm4, Xtbd1, Mtrf1l, Cnrip1, Aktip, Ddrgk1, Akap1, Qdpr, Ugt1a1, Rnase4, Parp2, Cdk1, Arl3, Rnpep, Slco2a1, Hsd17b8, Dus1l, C3, Zfp692, Ggcx, Ugdh, Slc30a4, Hdhd2, Gucy1a1,
Lxn, Ap3m2, Phactr4, Spr, Trim3, Inpp4a, Got1, Set, Cipc, Bak1, Slc2a1, Auh, Endod1, Zc3h4, Gng8, Prkab1, Znrf1, Jup, Slc11a2, Mapkapk3, Ptprm, Gpam, Hsd3b7, Plpp2, Tspan8,
Fam162a, Brap, Ankib1, Prim2, Tnfsf13, Acox1, Ap1s1, Camk1, Tmem214, Bud13, Glmn, Chst10, Aebp1, Aifm1, Atp1b2, Tac3, Eln, Vamp2, Hmox2, Pde7a, Asl, RT1-N3, Dbn1, Gnpat, Papss1,
Txn2, Smn1, Psat1, Hmgcr, Thy1, Slc12a2, Pdp1, Arl4a, Ctps2, Slc25a1, Gpalpp1, Agtr1a, Pla2g2a, Ptn, Slc27a1, Ino80e, Wdr74, Phgdh, Man2c1, Lig4, Ppa2, Apc, Mecr, Strn4, Mtfr1,
Npepps, Zftraf1, Ndrg2, Nos3, Tjp1, Oas1a, Adcy4, Bpnt1, Cluh, Cyb5b, Atp1a2, Dtd1, Med1, Mrps14, Vps45, Fzd1, Pcyt2, Ctsk, Hras, Cavin3, Hsd17b12, Polr3a, Rbpms, Imp3, Thop1,
Nfib, Tent4a, Ptpmt1, Bcl2l1, Traf3ip2, Abcc9, Gfer, Atrn, Xcl1, Metrnl, Defa5, Arrdc1, Calml4, Pfkfb2, Ephx1, Pfdn2, Slc1a3, Svbp, Prnp, Prmt7, Cops7a, Fance, Alad, Pigf, Eif5b,
Gusb, Ppp1r21, Sdc4, Dnaja4, Dhrs7b, Eif2b4, Cd52, Coq3, Mxi1, Np4, Clpb

Genes annotated directly: confidence 1, Array; BodyMap | confidence 0, MIT (18):
Aopep, C9h2orf69, Cdo1, Cds1, Col11a1, Col4a5, Dcn, Dhfr, Dzip3, Ephx2, Hbe1, Homer1, Il12b, Ncam1, Nefh, Nubpl, Paqr3, Plcl1

Genes annotated directly: confidence 2, Array; MIT | confidence 3, BodyMap (68):
Acp5 Akr1a1 Alas2 Atp5f1a Bnip3l C1s Ca2 Calm1 Calr Cd63 Cd79b Cd81 Cfd Clu Cnp Cox7a2l Csrp1 Ctsb Ctsd Ctsh Ctss Dnase1l3 Eif4a2 Ets1 Fabp4
Gabarap Hmox1 Hnrnpa1 Hnrnpf Hnrnpk Hnrnpu Hspa5 Irf8 Itgb1 Itm2b Lamp1 Mfge8 mt-Nd5 Nap1l1 Ncoa4 Nme2 P4hb Pdia3 Ppib Ppp1ca Ppt1 Prdx2 Psmb1 Ptp4a2 Ptpn6
Rpn1 Sdcbp Serbp1 Serp1 Slc25a3 Slfn2 Slfn5 Sod1 Srsf2 Srsf5 Taldo1 Tkt Tpm3 Txnip Ucp2 Vcam1 Vcp Vim

Genes annotated directly: confidence 0, Array | confidence 1, BodyMap; MIT (307):
Abcb4, Abcb6, Abhd14b, Acads, Ackr5, Acot2, Acsl3, Acvrl1, Acy1, Adcyap1, Adgrl1, Adra2a, Adrb2, Afdn, Aggf1, Ahr, Amigo1, Ampd3, Anpep, Ap1s3, Ap4s1, Apba3, Apbb1, Apmap, Arf2,
Arhgef7, Arl11, Arl2, Asb1, Asf1b, Atg13, Atosb, Atp2b4, Atp9a, B4galt6, Bckdhb, Bcl2, Bcl2l11, Bcl2l2, Bhlhe41, Bmal1, Bmp2, Bmp6, Boc, Bok, Bub1b, C5ar1, Camk4, Camkk1, Camlg,
Cars2, Cbfa2t2, Cby1, Ccdc117, Ccdc88c, Ccl3, Cd14, Cd55, Cdc42bpa, Cdc42bpb, Cdh2, Cdk5, Cenatac, Cep104, Cep95, Cgrrf1, Cit, Cmss1, Col8a1, Coro7-2, Cpt2, Cptp, Crcp, Csad, Cspp1,
Csrp2, Cyp4f6, Dcakd, Ddit3, Ddr2, Dgat1, Dmac2, Dnm1, Dpyd, E2f5, Eaf1, Eef2k, Elp4-ps1, Emc8, Enpp3, Ercc8, Fam216a, Fas, Fbxo21, Fbxo30, Fen1, Fgfr1, Fhip2a, Fn3k, Fra10ac1,
Frmd6, Galt, Gas7, Gatm, Gclc, Gmpr, Gphn, Gpr176, Grb10, Gria3, Gss, Gstk1, Gstm2, Gstt1, Havcr1, Heatr5a, Hip1, Hivep1, Hk2, Hoga1, Hp, Hpcal1, Hs6st1, Hyal2, Id1,
Ide, Ift46, Igf2r, Igfbp5, Il1r1, Il1rap, Iqgap2, Irs2, Isoc2b, Itga2b, Jak3, Kalrn, Kank2, Kif13a, Kit, Kitlg, Klf6, Klhl22, Kyat1, Lamb2, Leo1, Lgals9, Limk1, Limk2, Lrch4,
Lrwd1, Lysmd4, Map2k6, Mbtps2, Mims1, Mios, Mkrn2, Mlh1, Mllt3, Mme, Mmp23, Mpzl1, Mras, Mrpl38, Mrpl44, Mtr, Mvd, Mvk, Nbl1, Ndn, Ndrg3, Neo1, Nexn, Nfia, Nme6

Term: spleen
A highly vascular ductless organ that is located in the left abdominal region near the stomach or intestine of most vertebrates and is concerned with final destruction of red blood cells, filtration and storage of blood, and production of lymphocytes.
Identifier: BTO:0001281
Parent terms: is a lymphoid tissue; is a viscus; part of immune system
